Gene list: ERAD pathway (GO:0036503)
Species: Danio rerio
Database: FishEnrichr library GO Biological Process 2018
Set type: genes annotated to a Gene Ontology biological process

Genes (37):
ankzf1, aup1, bag6l, erlec1, foxred2, hspa13, hspa5, marchf6, os9, pomt2, psmc1a, psmc1b, psmc2, psmc3, psmc4, psmc5, psmc6, rnf121, rnf175, rnf185, rnf5, sdf2, sdf2l1, sec13, selenos,
sgtb, syvn1, ube2g2, ube2j2, ube4a, ube4b, uggt1, uggt2, usp19, vcp, yod1, zgc:136908
